Organism: Homo sapiens
Source: Harmonizome dataset Pathway Commons Protein-Protein Interactions
Set type: interacting protein
Association: protein-protein associations from low-throughput or high-throughput protein-protein interaction data
Measurement: association by data aggregation

Genes (88):
- MAP3K5 (mitogen-activated protein kinase kinase kinase 5)
- MTIF2 (mitochondrial translational initiation factor 2)
- GSK3B (glycogen synthase kinase 3 beta)
- MYL6B (myosin light chain 6B)
- MAPK1 (mitogen-activated protein kinase 1)
- PDX1 (pancreatic and duodenal homeobox 1)
- MYL12B (myosin light chain 12B)
- PRKACA (protein kinase cAMP-activated catalytic subunit alpha)
- EPHB3 (EPH receptor B3)
- EPHA1 (EPH receptor A1)
- ACTA1 (actin alpha 1, skeletal muscle)
- PRKD2 (protein kinase D2)
- AURKB (aurora kinase B)
- ITK (IL2 inducible T cell kinase)
- JAK2 (Janus kinase 2)
- MYO3B (myosin IIIB)
- ALK (ALK receptor tyrosine kinase)
- MYL12A (myosin light chain 12A)
- PAK2 (p21 (RAC1) activated kinase 2)
- MYH7B (myosin heavy chain 7B)
- ITPR3 (inositol 1,4,5-trisphosphate receptor type 3)
- SMC6 (structural maintenance of chromosomes 6)
- MYH8 (myosin heavy chain 8)
- KRT18 (keratin 18)
- UBASH3A (ubiquitin associated and SH3 domain containing A)
- STAT3 (signal transducer and activator of transcription 3)
- PDLIM5 (PDZ and LIM domain 5)
- MYO3A (myosin IIIA)
- IRS4 (insulin receptor substrate 4)
- MYL6 (myosin light chain 6)
- PLCB2 (phospholipase C beta 2)
- MYH4 (myosin heavy chain 4)
- MYH2 (myosin heavy chain 2)
- SRC (SRC proto-oncogene, non-receptor tyrosine kinase)
- NCK1 (NCK adaptor protein 1)
- MAP2K7 (mitogen-activated protein kinase kinase 7)
- ROCK2 (Rho associated coiled-coil containing protein kinase 2)
- MYH10 (myosin heavy chain 10)
- MYH6 (myosin heavy chain 6)
- GRB2 (growth factor receptor bound protein 2)
- CALM1 (calmodulin 1)
- DGKZ (diacylglycerol kinase zeta)
- MAPK8IP3 (mitogen-activated protein kinase 8 interacting protein 3)
- KRT74 (keratin 74)
- MARK1 (microtubule affinity regulating kinase 1)
- MYH1 (myosin heavy chain 1)
- MYH7 (myosin heavy chain 7)
- MAP3K1 (mitogen-activated protein kinase kinase kinase 1)
- ARHGAP9 (Rho GTPase activating protein 9)
- ROCK1 (Rho associated coiled-coil containing protein kinase 1)
- GAK (cyclin G associated kinase)
- MYH3 (myosin heavy chain 3)
- PIK3R1 (phosphoinositide-3-kinase regulatory subunit 1)
- NPM1 (nucleophosmin 1)
- CTTN (cortactin)
- CAMK2G (calcium/calmodulin dependent protein kinase II gamma)
- MYH14 (myosin heavy chain 14)
- ACTC1 (actin alpha cardiac muscle 1)
- MAPK3 (mitogen-activated protein kinase 3)
- MEP1B (meprin A subunit beta)
- PLCG1 (phospholipase C gamma 1)
- CENPF (centromere protein F)
- PRKG2 (protein kinase cGMP-dependent 2)
- SOCS1 (suppressor of cytokine signaling 1)
- MYH11 (myosin heavy chain 11)
- PTPRK (protein tyrosine phosphatase receptor type K)
- MYH9 (myosin heavy chain 9)
- SH3GL3 (SH3 domain containing GRB2 like 3, endophilin A3)
- RAD17 (RAD17 checkpoint clamp loader component)
- PAK1 (p21 (RAC1) activated kinase 1)
- MLC1 (modulator of VRAC current 1)
- MYH13 (myosin heavy chain 13)
- PRKCA (protein kinase C alpha)
- CDK13 (cyclin dependent kinase 13)
- FN3K (fructosamine 3 kinase)
- JAK3 (Janus kinase 3)
- MYL9 (myosin light chain 9)
- IRF7 (interferon regulatory factor 7)
- MAP2K4 (mitogen-activated protein kinase kinase 4)
- RAB35 (RAB35, member RAS oncogene family)
- LMNB1 (lamin B1)
- EIF4B (eukaryotic translation initiation factor 4B)
- ABL1 (ABL proto-oncogene 1, non-receptor tyrosine kinase)
- SOCS5 (suppressor of cytokine signaling 5)
- INSL6 (insulin like 6)
- PPP2R5E (protein phosphatase 2 regulatory subunit B'epsilon)
- PIK3R2 (phosphoinositide-3-kinase regulatory subunit 2)
- UBC (ubiquitin C)

Gene set: MYLK
myosin light chain kinase. This gene, a muscle member of the immunoglobulin gene superfamily, encodes myosin light chain kinase which is a calcium/calmodulin dependent enzyme. This kinase phosphorylates myosin regulatory light chains to facilitate myosin interaction with actin filaments to produce contractile activity. This gene encodes both smooth muscle and nonmuscle isoforms. In addition, using a separate promoter in an intron in the 3' region, it encodes telokin, a small protein identical in sequence to the C-terminus of myosin light chain kinase, that is independently expressed in smooth muscle and functions to stabilize unphosphorylated myosin filaments. A pseudogene is located on the p arm of chromosome 3. Four transcript variants that produce four isoforms of the calcium/calmodulin dependent enzyme have been identified as well as two transcripts that produce two isoforms of telokin. Additional variants have been identified but lack full length transcripts. [provided by RefSeq, Jul 2008] (NCBI Entrez Gene Database, 4638)
Link: http://www.ncbi.nlm.nih.gov/gene/4638
